PMC6952807 F1
Homo sapiens, Enrichr library PFOCR Pathways 2023

Study: PMC6952807
Set type: genes read from a pathway figure of a published paper
Resource: https://pfocr.wikipathways.org/

Genes (11):
TRAF5, TAB1, RIPK3, FADD, TAB2, TRADD, MLKL, RIPK1, CYLD, TRAF2, CASP8
